Compounds and their targets, Probes & Drugs
Organism: Homo sapiens
Each line gives the genes, then the name.

MLNR (antagonist; biochemical pActivity 9.2) -> MA 2029
MLNR (biochemical pActivity 8.4) -> mitemcinal
MLNR (cellular pActivity 4.72) -> CORYMBONE B
MLST8 (cellular pActivity 8.9); MTOR (cellular pActivity 8.9); RPTOR (cellular pActivity 8.9) -> RapaLink-1
MLST8 (cellular pActivity 9.2); MTOR (cellular pActivity 9.2); RPTOR (cellular pActivity 9.2) -> RMC-4627
MLST8 (cellular pActivity 9.28); MTOR (cellular pActivity 9.28); RPTOR (cellular pActivity 9.28) -> RMC-5552
MLST8 (cellular pActivity 9.36); MTOR (cellular pActivity 9.36); RPTOR (cellular pActivity 9.36) -> RM-006
MLST8 (cellular pActivity 9.55); MTOR (cellular pActivity 9.55); RPTOR (cellular pActivity 9.55) -> (32-Carbonyl)-RMC-5552
MLYCD (biochemical pActivity 6.03) -> PD127896
MLYCD (biochemical pActivity 7.64) -> CBM 301940
MLYCD (inhibitor; biochemical pActivity 9.3; cellular pActivity 6.82) -> compound 10h [PMID: 20832306]
MME (biochemical pActivity 4.52); ANPEP (inhibitor; biochemical pActivity 5.1) -> OPIORPHIN
MME (biochemical pActivity 4.7) -> PD197238
MME (biochemical pActivity 5.58); DEF (biochemical pActivity 7.0); MMP1 (biochemical pActivity 7.03) -> PD181255
MME (biochemical pActivity 5.64); ECE1 (biochemical pActivity 7.66) -> CGS 35066
MME (biochemical pActivity 6.0); SLC15A2 (cellular pActivity 4.8); SLC15A1 (cellular pActivity 5.46) -> Phenylalanylalanine
MME (biochemical pActivity 7.4) -> PD041529
MME (biochemical pActivity 7.58) -> SQ-29072
MME (biochemical pActivity 7.7) -> SCH 32615
MME (biochemical pActivity 8.22); ACE (biochemical pActivity 7.92) -> BMS-182657
MME (biochemical pActivity 8.46) -> PD183437
MME (biochemical pActivity 8.64); NPR (biochemical pActivity 5.64) -> PD008288
MME (biochemical pActivity 8.77); ACE (biochemical pActivity 6.89) -> (R)-THIORPHAN
MME (biochemical pActivity 8.8); ACE (biochemical pActivity 9.26); PARP1 (inhibitor) -> RB106
MME (biochemical pActivity 9.02); AGTR2 (biochemical pActivity 9.05); ECE1 (biochemical pActivity 6.39; cellular pActivity 6.39) -> CGS-26303
MME (inhibitor); ACE (inhibitor) -> CANDOXATRIL
MME (inhibitor); PARP1 (inhibitor) -> [2(R,S)-2-Sulfanylheptanoyl]-Phe-Ala
MME (inhibitor, antagonist; drug target) -> SACUBITRIL
MME (inhibitor, modulator); ECE1 (inhibitor) -> daglutril
MME (inhibitor; biochemical pActivity 7.6) -> CANDOXATRILAT
MME (inhibitor; biochemical pActivity 8.14; cellular pActivity 8.22); ACE (biochemical pActivity 8.2) -> sacubitrilat
MME (inhibitor; drug target) -> daglutril
MME (modulator) -> SLV-334
MMP1 (biochemical pActivity 4.5); MMP8 (biochemical pActivity 4.52); BMP1 (biochemical pActivity 7.37) -> PD129806
MMP1 (biochemical pActivity 4.68); MMP3 (biochemical pActivity 6.4) -> PD127944
MMP1 (biochemical pActivity 5.1); MMP13 (biochemical pActivity 7.5) -> PD181780
MMP1 (biochemical pActivity 5.28); MMP9 (biochemical pActivity 5.7); MMP2 (biochemical pActivity 5.73) -> (E)-N-(3-Methoxyphenyl)cinnamamide
MMP1 (biochemical pActivity 5.3); MMP2 (biochemical pActivity 6.27); ADAM10 (inhibitor; biochemical pActivity 7.8; cellular pActivity 8.21) -> PMID18068976C25
MMP1 (biochemical pActivity 5.47); MMP13 (biochemical pActivity 8.72) -> PD129194
MMP1 (biochemical pActivity 5.64); ADAM17 (biochemical pActivity 7.92); MMP13 (biochemical pActivity 6.73) -> PD082096
